Organism: Arabidopsis thaliana
Source: Gene Ontology annotations
Aspect: molecular function
Evidence codes: IBA biological aspect of ancestor; IEA electronic annotation

Genes annotated directly (1):
- DHS: enables, IEA; IBA

GO term: deoxyhypusine synthase activity
Catalysis of the reaction: [eIF5A-precursor]-lysine + spermidine = [eIF5A-precursor]-deoxyhypusine + propane-1,3-diamine. Four sub-reactions have been identified,in which the intermediates remain tightly associated with the enzyme: spermidine + NAD+ = dehydrospermidine + NADH; dehydrospermidine + [enzyme]-lysine = N-(4-aminobutylidene)-[enzyme]-lysine + propane-1,3-diamine; N-(4-aminobutylidene)-[enzyme]-lysine + [eIF5A-precursor]-lysine = N-(4-aminobutylidene)-[eIF5A-precursor]-lysine + [enzyme]-lysine; N-(4-aminobutylidene)-[eIF5A-precursor]-lysine + NADH + H+ = [eIF5A-precursor]-deoxyhypusine + NAD+.
Identifier: GO:0034038
Parent terms: is a transferase activity, transferring alkyl or aryl (other than methyl) groups
